axis elongation involved in somitogenesis
Gallus gallus, Gene Ontology annotations

The developmental growth that results in the elongation of the rostral-caudal axis that contributes to somitogenesis.

Identifier: GO:0090245
Parent terms: is a axis elongation; part of somitogenesis
Aspect: biological process
Evidence codes: IDA direct assay

Genes annotated directly (1):
- FN1 (fibronectin 1): involved in, IDA (occurs in presomitic mesoderm; occurs in somite) PMID:19829711
